Phenotype: large optic disk
Species: Mus musculus
Database: Mouse Genome Informatics, Mammalian Phenotype annotations of single-gene genotypes
Description: increased size of the optic disk
Identifier: MP:0006218
Synonyms: large optic disc
Parent terms: is a abnormal optic disk size

Genes whose perturbation gives this phenotype (1):
- Mab21l1 (mab-21-like 1): Mab21l1<em1Drf>/Mab21l1<+> PMID:36413568
